# choline transmembrane transporter activity

Organism: Bos taurus
Source: Gene Ontology annotations
Aspect: molecular function
Evidence codes: IEA electronic annotation; ISS sequence or structural similarity

Enables the transfer of choline from one side of a membrane to the other. Choline (2-hydroxyethyltrimethylammonium) is an amino alcohol that occurs widely in living organisms as a constituent of certain types of phospholipids and in the neurotransmitter acetylcholine.

Genes annotated directly (5):
- SLC22A1 (solute carrier family 22 member 1): enables, ISS; IEA
- SLC25A48 (solute carrier family 25 member 48): enables, IEA; ISS
- SLC35F5 (solute carrier family 35 member F5): enables, ISS
- SLC44A2 (solute carrier family 44 member 2): enables, ISS
- SLC44A4 (solute carrier family 44 member 4): enables, ISS

Genes annotated directly: enables, IEA (7):
SLC22A2, LOC509034, SLC22A3, FLVCR1, SLC44A5, SLC44A1, SLC5A7

Identifier: GO:0015220
Synonyms: choline permease activity
Parent terms: is a transmembrane transporter activity
